CPT
Homo sapiens, Probes & Drugs

Targets (12):
- ADORA1 (adenosine A1 receptor): antagonist; biochemical pActivity 7.75
- ADORA2A (adenosine A2a receptor): biochemical pActivity 6.85
- ADORA2B (adenosine A2b receptor): biochemical pActivity 6.85
- ADORA3 (adenosine A3 receptor): biochemical pActivity 8.54; cellular pActivity 5.89
- CYP1A2 (cytochrome P450 family 1 subfamily A member 2): biochemical pActivity 4.9
- CYP3A4 (cytochrome P450 family 3 subfamily A member 4): biochemical pActivity 4.4
- LMNA (lamin A/C): biochemical pActivity 8.3
- MAPK1 (mitogen-activated protein kinase 1): biochemical pActivity 5.8
- NFKB1 (nuclear factor kappa B subunit 1): biochemical pActivity 4.95
- P2RY2 (purinergic receptor P2Y2): biochemical pActivity 8.37
- PMP22 (peripheral myelin protein 22): biochemical pActivity 4.07
- SMN1 (survival of motor neuron 1, telomeric): biochemical pActivity 4.8
